Phenotype: Renal cell carcinoma
Organism: Homo sapiens
Source: Human Phenotype Ontology gene annotations
A type of carcinoma of the kidney with origin in the epithelium of the proximal convoluted renal tubule.
Identifier: HP:0005584
Synonyms: Cancer starting in small tubes in kidneys; Hypernephroma; Renal carcinoma
Parent terms: is a Renal neoplasm
Child terms with annotated genes: Papillary renal cell carcinoma (8); Clear cell renal cell carcinoma (2)

Genes with this phenotype in their diseases (62):
- AAGAB (alpha and gamma adaptin binding protein): Punctate palmoplantar keratoderma type 1 (ORPHA:79501, very rare)
- AKT1 (AKT serine/threonine kinase 1): colorectal cancer (OMIM:114500); Cowden syndrome 6 (OMIM:615109, 1/2)
- APC (APC regulator of Wnt signaling pathway): colorectal cancer (OMIM:114500)
- ARMC5 (armadillo repeat containing 5): Cushing syndrome due to bilateral macronodular adrenocortical disease (ORPHA:189427, very rare)
- AURKA (aurora kinase A): colorectal cancer (OMIM:114500)
- AXIN2 (axin 2): colorectal cancer (OMIM:114500)
- BAP1 (BRCA1 associated deubiquitinase 1): BAP1-related tumor predisposition syndrome (OMIM:614327)
- BAX (BCL2 associated X, apoptosis regulator): colorectal cancer (OMIM:114500)
- BRAF (B-Raf proto-oncogene, serine/threonine kinase): colorectal cancer (OMIM:114500)
- BUB1 (BUB1 mitotic checkpoint serine/threonine kinase): colorectal cancer (OMIM:114500)
- BUB1B (BUB1 mitotic checkpoint serine/threonine kinase B): colorectal cancer (OMIM:114500)
- CCND1 (cyclin D1): Von Hippel-Lindau disease (ORPHA:892, frequent); colorectal cancer (OMIM:114500); von Hippel-Lindau disease (OMIM:193300)
- COL14A1 (collagen type XIV alpha 1 chain): Punctate palmoplantar keratoderma type 1 (ORPHA:79501, very rare)
- CTNNB1 (catenin beta 1): colorectal cancer (OMIM:114500)
- DCC (DCC netrin 1 receptor): colorectal cancer (OMIM:114500)
- DICER1 (dicer 1, ribonuclease III): Familial multinodular goiter (ORPHA:276399, frequent)
- DLC1 (DLC1 Rho GTPase activating protein): colorectal cancer (OMIM:114500)
- DLST (dihydrolipoamide S-succinyltransferase): Hereditary pheochromocytoma-paraganglioma (ORPHA:29072, occasional)
- EP300 (EP300 lysine acetyltransferase): colorectal cancer (OMIM:114500)
- FGFR3 (fibroblast growth factor receptor 3): colorectal cancer (OMIM:114500)
- FH (fumarate hydratase): hereditary leiomyomatosis and renal cell cancer (OMIM:150800, 20/46); Hereditary pheochromocytoma-paraganglioma (ORPHA:29072, occasional)
- FLCN (folliculin): Birt-Hogg-Dubé syndrome (ORPHA:122, occasional); colorectal cancer (OMIM:114500); Birt-Hogg-Dube syndrome 1 (OMIM:135150, 30/51); 1 more
- GNAS (GNAS complex locus): Cushing syndrome due to bilateral macronodular adrenocortical disease (ORPHA:189427, very rare)
- HNF1A (HNF1 homeobox A): nonpapillary renal cell carcinoma (OMIM:144700)
- HNF1B (HNF1 homeobox B): nonpapillary renal cell carcinoma (OMIM:144700); HNF1B-related autosomal dominant tubulointerstitial kidney disease (ORPHA:93111, occasional)
- IFNG (interferon gamma): tuberous sclerosis 2 (OMIM:613254); Tuberous sclerosis complex (ORPHA:805, very rare)
- KDM1A (lysine demethylase 1A): Cushing syndrome due to bilateral macronodular adrenocortical disease (ORPHA:189427, very rare)
- KEAP1 (kelch like ECH associated protein 1): Familial multinodular goiter (ORPHA:276399, frequent)
- KIF1B (kinesin family member 1B): Hereditary pheochromocytoma-paraganglioma (ORPHA:29072, occasional)
- MAX (MYC associated transcriptional regulator X): Hereditary pheochromocytoma-paraganglioma (ORPHA:29072, occasional)
- MCC (MCC regulator of Wnt signaling pathway): colorectal cancer (OMIM:114500)
- MDH2 (malate dehydrogenase 2): Hereditary pheochromocytoma-paraganglioma (ORPHA:29072, occasional)
- MLH3 (mutL homolog 3): colorectal cancer (OMIM:114500)
- NF1 (neurofibromin 1): Hereditary pheochromocytoma-paraganglioma (ORPHA:29072, occasional)
- NRAS (NRAS proto-oncogene, GTPase): colorectal cancer (OMIM:114500)
- OGG1 (8-oxoguanine DNA glycosylase): nonpapillary renal cell carcinoma (OMIM:144700)
- PBRM1 (polybromo 1): nonpapillary renal cell carcinoma (OMIM:144700)
- PDGFRL (platelet derived growth factor receptor like): colorectal cancer (OMIM:114500)
- PIK3CA (phosphatidylinositol-4,5-bisphosphate 3-kinase catalytic subunit alpha): colorectal cancer (OMIM:114500)
- PLA2G2A (phospholipase A2 group IIA): colorectal cancer (OMIM:114500)
- PRDM10 (PR/SET domain 10): Birt-Hogg-Dubé syndrome (ORPHA:122, occasional)
- PTEN (phosphatase and tensin homolog): Cowden syndrome (ORPHA:201, occasional)
- PTPN12 (protein tyrosine phosphatase non-receptor type 12): colorectal cancer (OMIM:114500)
- PTPRJ (protein tyrosine phosphatase receptor type J): colorectal cancer (OMIM:114500)
- RAD54B (RAD54 homolog B): colorectal cancer (OMIM:114500)
- RET (ret proto-oncogene): Hereditary pheochromocytoma-paraganglioma (ORPHA:29072, occasional)
- RNF139 (ring finger protein 139): nonpapillary renal cell carcinoma (OMIM:144700)
- SDHA (succinate dehydrogenase complex flavoprotein subunit A): Hereditary pheochromocytoma-paraganglioma (ORPHA:29072, occasional)
- SDHAF2 (succinate dehydrogenase complex assembly factor 2): Hereditary pheochromocytoma-paraganglioma (ORPHA:29072, occasional)
- SDHB (succinate dehydrogenase complex iron sulfur subunit B): pheochromocytoma/paraganglioma syndrome 4 (OMIM:115310); Hereditary pheochromocytoma-paraganglioma (ORPHA:29072, occasional)
- SDHC (succinate dehydrogenase complex subunit C): Hereditary pheochromocytoma-paraganglioma (ORPHA:29072, occasional)
- SDHD (succinate dehydrogenase complex subunit D): Hereditary pheochromocytoma-paraganglioma (ORPHA:29072, occasional)
- SLC25A11 (solute carrier family 25 member 11): Hereditary pheochromocytoma-paraganglioma (ORPHA:29072, occasional)
- SRC (SRC proto-oncogene, non-receptor tyrosine kinase): colorectal cancer (OMIM:114500)
- STK11 (serine/threonine kinase 11): Peutz-Jeghers syndrome (ORPHA:2869, occasional)
- TFE3 (transcription factor binding to IGHM enhancer 3): Renal Cell Carcinoma, Xp11-Associated (OMIM:300854)
- TLR2 (toll like receptor 2): colorectal cancer (OMIM:114500)
- TMEM127 (transmembrane protein 127): Hereditary pheochromocytoma-paraganglioma (ORPHA:29072, occasional)
- TP53 (tumor protein p53): colorectal cancer (OMIM:114500)
- TSC1 (TSC complex subunit 1): Tuberous sclerosis complex (ORPHA:805, very rare); tuberous sclerosis 1 (OMIM:191100)
- TSC2 (TSC complex subunit 2): tuberous sclerosis 2 (OMIM:613254); Tuberous sclerosis complex (ORPHA:805, very rare)
- VHL (von Hippel-Lindau tumor suppressor): Von Hippel-Lindau disease (ORPHA:892, frequent); Hereditary pheochromocytoma-paraganglioma (ORPHA:29072, occasional); von Hippel-Lindau disease (OMIM:193300); 1 more

Further genes annotated to more specific terms (8):
NOD2, PRCC, CDC73, LMNA, MET, MINPP1, FOXE1, HABP2
